Gene set: PMC4940047 F2
Species: Homo sapiens
Database: Enrichr library PFOCR Pathways 2023
Study: PMC4940047
Set type: genes read from a pathway figure of a published paper
Resource: https://pfocr.wikipathways.org/

Genes (10):
- EPO (erythropoietin)
- GDF15 (growth differentiation factor 15)
- TWSG1 (twisted gastrulation BMP signaling modulator 1)
- HAMP (hepcidin antimicrobial peptide)
- STAT3 (signal transducer and activator of transcription 3)
- IL6R (interleukin 6 receptor)
- TFR2 (transferrin receptor 2)
- HFE (homeostatic iron regulator)
- BMP6 (bone morphogenetic protein 6)
- JAK2 (Janus kinase 2)
